# positive regulation of cilium assembly (GO:0045724)

Organism: Caenorhabditis elegans
Source: WormEnrichr library Coexpression Predicted GO Biological Process 2018
Set type: genes predicted for the term from their co-expression with genes already linked to it

Genes (200):
klp-11, nphp-1, ten-1, bbs-2, jac-1, ajm-1, lgl-1, xbx-1, ccb-1, dpy-14, sad-1, osm-12, sax-7, ceh-22, ceh-34, unc-6, ric-3, mtm-1, hbl-1, frm-2, ift-74, unc-53, atf-2, fmi-1, cwn-2,
trr-1, egl-46, sax-3, B0198.3, mel-11, dlg-1, ddr-1, sup-37, chtb-2, cfi-1, vab-3, shn-1, pac-1, phkb-1, dpy-17, coh-1, unc-73, syg-2, ceh-20, lrp-2, sfrp-1, dyf-2, elt-6, rpm-1, F10E7.9,
ced-11, twk-31, gei-4, aqp-2, mks-3, unc-44, spc-1, pop-1, unc-129, lad-2, zfh-2, sdn-1, lin-17, let-526, wnk-1, ebax-1, che-2, hecd-1, hst-3.2, zag-1, zoo-1, che-13, aat-3, mapk-15, jmjd-1.2,
cam-1, osm-1, ift-20, ast-1, pros-1, apl-1, stn-1, mab-20, dys-1, ttx-1, F47G4.4, dsh-1, dpy-22, syd-2, che-11, atgp-1, ift-139, unc-115, lin-59, jnk-1, src-1, egl-30, slo-1, dyf-1, afd-1,
klp-20, vps-50, csk-1, ceh-44, ssl-1, clec-78, arl-3, lrch-1, che-3, dep-1, unc-41, magi-1, mks-5, sma-1, madd-2, bug-1, syd-1, kal-1, daf-10, pqn-80, cpna-5, R09E10.5, eya-1, vab-1, bet-1,
hmr-1, hmp-1, jbts-14, dma-1, ceh-48, cdh-4, nsy-4, lit-1, set-16, plx-1, Y67D8C.9, mps-2, dyb-1, zfp-1, kpc-1, sma-9, twf-2, mks-1, ceh-6, efn-4, tln-1, unc-5, egl-27, ccep-290, smp-1,
bbs-1, hlb-1, jmjd-3.1, rgs-1, set-26, cnt-2, col-76, rhgf-2, twk-11, sam-10, col-121, ark-1, unc-86, mig-10, chd-3, cdh-3, dyf-19, lrk-1, nurf-1, gcy-8, C56G2.4, unc-70, ptp-3, cbp-1, syg-1,
crb-1, rin-1, epc-1, unc-33, daf-19, unc-16, marc-4, unc-3, F14B4.1, nab-1, ldb-1, plx-2, lim-4, mrck-1, elks-1, uig-1, unc-40, cls-3, acy-1, toca-1, aex-3, tol-1, spat-3, unc-26, let-502
